Phenotype: chemical compound accumulation: decreased (antimony(3+))
Species: Saccharomyces cerevisiae S288C
Database: Saccharomyces Genome Database phenotype annotations
Parent terms: is a chemical compound accumulation: decreased

Genes whose perturbation gives this phenotype (1):
- ARR3 (Arr3p): reduction of function, classical genetics, potassium antimonyl tartrate (3mM), slight decrease in the intracellular accumulation of Sb(III) relative to wt, but much less than the  PMID:37224717
